Organism: Aspergillus nidulans FGSC A4
Source: Gene Ontology annotations
Aspect: cellular component
Evidence codes: IEA electronic annotation

Genes annotated directly (1):
- atg1 (serine/threonine protein kinase ATG1): located in, IEA

GO term: vacuole-isolation membrane contact site
An organelle membrane contact site formed at the junction of the vacuolar membrane and the isolation membrane or phagophore in response to starvation or other stresses, leading to the formation of the autophagosome.
Identifier: GO:0120095
Synonyms: vacuole-IM contact site; vacuole-phagophore contact site
Parent terms: is a organelle membrane contact site
